Compound: UBP-302
Species: Homo sapiens
Database: DSigDB
Evidence: PubChem bioassay activity

Targets (1):
- CYP2C19 (cytochrome P450 family 2 subfamily C member 19): Potency 0.1 uM
